Organism: Homo sapiens
Source: Harmonizome dataset HMDB Metabolites of Enzymes
Set type: metabolite
Association: protein-metabolite associations by manual literature curation
Measurement: association by literature curation

Genes (34):
- CEL (carboxyl ester lipase)
- MGLL (monoglyceride lipase)
- LIPC (lipase C, hepatic type)
- LIPF (lipase F, gastric type)
- MOGAT1 (monoacylglycerol O-acyltransferase 1)
- MOGAT2 (monoacylglycerol O-acyltransferase 2)
- PNPLA4 (patatin like domain 4, phospholipase and triacylglycerol lipase)
- DGAT1 (diacylglycerol O-acyltransferase 1)
- DGAT2 (diacylglycerol O-acyltransferase 2)
- PLB1 (phospholipase B1)
- CPT1B (carnitine palmitoyltransferase 1B)
- APOA1 (apolipoprotein A1)
- MTTP (microsomal triglyceride transfer protein)
- APOA5 (apolipoprotein A5)
- LPL (lipoprotein lipase)
- PNPLA3 (patatin like domain 3, 1-acylglycerol-3-phosphate O-acyltransferase)
- LIPG (lipase G, endothelial type)
- CES1 (carboxylesterase 1)
- APOB (apolipoprotein B)
- CPT1A (carnitine palmitoyltransferase 1A)
- PNLIPRP1 (pancreatic lipase related protein 1)
- MOGAT3 (monoacylglycerol O-acyltransferase 3)
- CETP (cholesteryl ester transfer protein)
- CD36 (CD36 molecule (CD36 blood group))
- LIPA (lipase A, lysosomal acid type)
- APOA4 (apolipoprotein A4)
- SLC27A1 (solute carrier family 27 member 1)
- LIPE (lipase E, hormone sensitive type)
- PNLIP (pancreatic lipase)
- CPT2 (carnitine palmitoyltransferase 2)
- APOE (apolipoprotein E)
- P4HB (prolyl 4-hydroxylase subunit beta)
- APOC3 (apolipoprotein C3)
- PNLIPRP2 (pancreatic lipase related protein 2 (gene/pseudogene))

Gene set: TG(15:0/22:2(13Z,16Z)/20:2n6)
Link: http://www.hmdb.ca/metabolites/HMDB43556
